osteopetrosis, autosomal recessive 9
Homo sapiens, GenCC gene-disease validity submissions

Identifier: MONDO:0957262

Genes (1):
- SLC4A2 (solute carrier family 4 member 2): moderate (autosomal recessive, PanelApp Australia) PMID:20507629 PMID:34668226; limited (autosomal recessive, LiferaOmics) PMID:19164575 PMID:20507629
